# MP:0001388 abnormal stationary movement

Organism: Mus musculus
Source: Enrichr library MGI Mammalian Phenotype 2017
Set type: genes associated with a phenotype

Genes (17):
Cacna2d2, Cdh23, Chd7, Clcn1, Espn, Fezf2, Hgs, Hoxd10, Il6, Park7, Pcca, Pou4f1, Prkn, Qki, Scyl1, Snrpn, Uchl1
